Disease: otospondylomegaepiphyseal dysplasia, autosomal dominant
Species: Homo sapiens
Database: Alliance of Genome Resources disease annotations
Description: An osteochondrodysplasia that is characterized by by autosomal dominant inheritance of mutations in the COL11A2 gene.
Identifier: DOID:0080677
Synonyms: heterozygous OSMED; heterozygous otospondylomegaepiphyseal dysplasia; OSMEDA; Pierre Robin syndrome with fetal chondrodysplasia; Stickler syndrome nonocular type; Stickler syndrome, type 3
Parent terms: is a autosomal dominant disease; is a Stickler syndrome; is a Weissenbacher-Zweymuller syndrome
Evidence codes: IAGP association of genotype and phenotype

Associated genes (1):
- COL11A2 (collagen type XI alpha 2 chain): implicated, IAGP PMID:7859284; IAGP
